# metanephric distal convoluted tubule development

Organism: Canis lupus familiaris
Source: Gene Ontology annotations
Aspect: biological process
Evidence codes: IEA electronic annotation; ISS sequence or structural similarity

The process whose specific outcome is the progression of the metanephric distal convoluted tubule over time, from its formation to the mature structure. The metanephric distal convoluted tubule is the first segment of the metanephric nephron lying just downstream from the loop of Henle, immediately after the macula densa. Among other functions, in humans it is responsible for the reabsorption of about 5% of filtered sodium via the thiazide-sensitive Na-Cl symporter.

Genes annotated directly (2):
- PAX8 (paired box 8): involved in, ISS
- CALB1 (calbindin 1): involved in, IEA

Further genes annotated to more specific terms (1):
POU3F3

Identifier: GO:0072221
Parent terms: is a distal convoluted tubule development; is a metanephric nephron tubule development; part of metanephric distal tubule development
Child terms with annotated genes: metanephric DCT cell differentiation (1)
